Organism: Bos taurus
Source: Gene Ontology annotations
Aspect: biological process
Evidence codes: IEA electronic annotation

Genes annotated directly (1):
- DLL1 (delta like canonical Notch ligand 1): involved in, IEA

GO term: lateral inhibition
Signaling between cells of equivalent developmental potential that results in these cells adopting different developmental fates. An example is the suppression by cells with a particular fate of the adoption of the same fate by surrounding cells.
Identifier: GO:0046331
Parent terms: is a cell-cell signaling involved in cell fate commitment
